Organism: Drosophila melanogaster
Source: Gene Ontology annotations
Aspect: biological process
Evidence codes: IBA biological aspect of ancestor; IDA direct assay; IEA electronic annotation; IGI genetic interaction; IPI physical interaction; ISS sequence or structural similarity; NAS non-traceable author statement; TAS traceable author statement

Genes annotated directly (58):
- can (cannonball): involved in, ISS PMID:10908585
- caz (cabeza): involved in, ISS PMID:10908585
- Cdk7 (Cyclin-dependent kinase 7): involved in, NAS PMID:29664212; IBA
- CycH (Cyclin H): involved in, NAS PMID:29664212; IBA; ISS PMID:10908585
- ear (ENL/AF9-related): involved in, ISS PMID:10908585
- Gas41 (Gas41): involved in, ISS PMID:10908585
- hay (haywire): involved in, IGI with hfp PMID:26074141; NAS PMID:29664212; IEA; IBA; 1 more
- Mat1 (Menage a trois 1): involved in, NAS PMID:29664212; IBA; ISS PMID:10908585
- MED8 (Mediator complex subunit 8): involved in, IBA
- mia (meiosis I arrest): involved in, IEA; ISS PMID:10908585
- mrn (marionette): involved in, NAS PMID:29664212; IBA; ISS PMID:10908585
- nht (no hitter): involved in, ISS PMID:10908585
- Polr2A (RNA polymerase II subunit A): involved in, NAS PMID:33274328
- Polr2B (RNA polymerase II subunit B): involved in, NAS PMID:33274328; IBA
- Polr2C (RNA polymerase II subunit C): involved in, NAS PMID:33274328
- Polr2D (RNA polymerase II subunit D): involved in, NAS PMID:33274328; IBA
- Polr2E (RNA polymerase II, I and III subunit E): involved in, NAS PMID:33274328
- Polr2F (RNA polymerase II, I and III subunit F): involved in, NAS PMID:33274328
- Polr2G (RNA polymerase II subunit G): involved in, NAS PMID:33274328; IBA
- Polr2H (RNA polymerase II, I and III subunit H): involved in, NAS PMID:33274328
- Polr2I (RNA polymerase II subunit I): involved in, NAS PMID:33274328; IBA
- Polr2J (RNA polymerase II subunit J): involved in, NAS PMID:33274328
- Polr2K (RNA polymerase II, I and III subunit K): involved in, NAS PMID:33274328
- Polr2L (RNA polymerase II, I and III subunit L): involved in, NAS PMID:33274328
- Polr2M (RNA polymerase II subunit M): involved in, NAS PMID:33274328
- sa (spermatocyte arrest): involved in, IBA
- Saf6 (SAGA factor-like TAF6): involved in, IEA
- skd (skuld): involved in, ISS PMID:11090137
- Ssl1 (Suppressor of stem-loop mutation): involved in, NAS PMID:29664212; IBA; ISS PMID:10908585
- Taf1 (TBP-associated factor 1): involved in, IDA PMID:16895980; IDA PMID:7600579; ISS PMID:10908585
- Taf10 (TBP-associated factor 10): involved in, IDA PMID:10669741; IBA; ISS PMID:10908585
- Taf10b (TBP-associated factor 10b): involved in, IDA PMID:10669741; IBA; ISS PMID:10908585
- Taf11 (TBP-associated factor 11): involved in, IEA; ISS PMID:10908585
- Taf12 (TBP-associated factor 12): involved in, ISS PMID:10908585
- Taf12L (TBP-associated factor 30kD subunit alpha-2): involved in, ISS PMID:10908585
- Taf13 (TBP-associated factor 13): involved in, ISS PMID:10908585
- Taf2 (TBP-associated factor 2): involved in, IDA PMID:7600579; IBA; ISS PMID:10908585
- Taf4 (TBP-associated factor 4): involved in, IDA PMID:16895980; IPI with Taf1 PMID:8327460; IBA; ISS PMID:10908585
- Taf5 (TBP-associated factor 5): involved in, IDA PMID:16895980; IBA; IEA; ISS PMID:10908585
- Taf6 (TBP-associated factor 6): involved in, IEA; ISS PMID:10908585
- Taf7 (TBP-associated factor 7): involved in, IEA; ISS PMID:10908585
- Taf8 (TBP-associated factor 8): involved in, IDA PMID:11134347; IBA
- Taf9 (TBP-associated factor 9): involved in, ISS PMID:10908585
- Tbp (TATA binding protein): involved in, IDA PMID:2194666; IDA PMID:7600579; IDA PMID:8429912; IDA PMID:8754830
- Tfb1 (Transcription factor B1): involved in, NAS PMID:29664212; ISS PMID:10908585
- Tfb4 (Transcription factor B4): involved in, NAS PMID:29664212; IBA; ISS PMID:10908585
- Tfb5 (Transcription factor B5): involved in, NAS PMID:29664212; IEA
- TfIIA-L (Transcription factor IIA L): involved in, IEA; IBA; ISS PMID:10908585
- TfIIA-S (Transcription-factor-IIA-S): involved in, IEA; ISS PMID:10908585
- TfIIA-S-2 (TfIIA-S-2): involved in, IEA; ISS PMID:10908585
- TfIIB (Transcription factor IIB): involved in, ISS PMID:10908585
- TfIIEalpha (Transcription factor IIEalpha): involved in, IEA; IBA; ISS PMID:10908585
- TfIIEbeta (Transcription factor IIEbeta): involved in, IEA; IBA; ISS PMID:10908585
- TfIIFalpha (Transcription factor IIFalpha): involved in, IDA PMID:7596813; IDA PMID:8175788; IEA; IBA; 1 more
- TfIIFbeta (Transcription factor TFIIFbeta): involved in, IDA PMID:7596813; IDA PMID:8175788; IEA; IBA; 1 more
- Trf (TBP-related factor): involved in, IDA PMID:9335336
- Trf2 (TATA box binding protein-related factor 2): involved in, TAS PMID:12878007
- Xpd (Xeroderma pigmentosum D): involved in, NAS PMID:29664212; ISS PMID:10908585

Complexes and other annotated entities (3):
- General transcription factor TFIIH complex: involved in, NAS PMID:29664212
- DNA-directed RNA polymerase II complex: involved in, NAS PMID:33274328
- General transcription factor TFIIF complex: involved in, IDA PMID:7596813

Further genes annotated to more specific terms (33):
ash2, tna, omd, M1BP, wds, esc, asun, NC2beta, Utx, Arp6, IntS12, mts, Pp2A-29B, IntS6, gpp, IntS10, IntS11, IntS8, IntS14, IntS4, pho, Mekk1, tara, defl, Ada3,
brm, Mnn1, IntS2, IntS1, IntS9, IntS3, ash1, CG10931

GO term: transcription initiation at RNA polymerase II promoter
A transcription initiation process that takes place at a RNA polymerase II gene promoter. Messenger RNAs (mRNA) genes, as well as some non-coding RNAs, are transcribed by RNA polymerase II.
Identifier: GO:0006367
Synonyms: transcription initiation from Pol II promoter; transcription initiation from RNA polymerase II promoter
Parent terms: is a DNA-templated transcription initiation; part of transcription by RNA polymerase II
Child terms with annotated genes: transcription open complex formation at RNA polymerase II promoter (6); transcriptional start site selection at RNA polymerase II promoter (1); transcription initiation-coupled chromatin remodeling (15); RNA polymerase II preinitiation complex assembly (18); RNA polymerase II transcription initiation surveillance (16)
